ectopterygoid
Danio rerio, Alliance of Genome Resources curated wild-type expression

The ectopterygoid is dermal bone located at the anterior part of the palatoquadrate.  It is first visible as a very thin ossification along the anteroventral border of the palatoquadrate cartilage (6.4 mm). In adults it is a long sliver of bone that is narrow anteriorly where it meets the entopterygoid in a synostosis. It is slightly wider at its posterior synostosis with the quadrate.

Identifier: ZFA:0000656
Synonyms: ectopterygoids
Parent terms: is a dermal bone; part of dermatocranium; part of palatoquadrate arch
Aspect: zebrafish anatomy

Genes expressed here (2):
- col10a1a (collagen, type X, alpha 1a): (Larval:Day 4, RNA in situ) PMID:16292774; (Larval:Day 6, RNA in situ) PMID:16292774
- sp7 (Sp7 transcription factor): (Larval:Day 4, RNA in situ) PMID:18927155
